# NFKBIA (NFKB inhibitor alpha)

Organism: Homo sapiens
Source: ChIP-Atlas target genes
Method: ChIP-seq peaks within 1 kb of the transcription start site, averaged over public experiments; at most 1,000 genes are listed

Genes ranked by mean peak score (13):
- H3-4 (H3.4 histone, cluster member)
- MTRNR2L8 (MT-RNR2 like 8 (pseudogene))
- CRYBB2 (crystallin beta B2)
- RABEP1 (rabaptin, RAB GTPase binding effector protein 1)
- MTRNR2L2 (MT-RNR2 like 2 (pseudogene))
- PAXBP1 (PAX3 and PAX7 binding protein 1)
- RAPH1 (Ras association (RalGDS/AF-6) and pleckstrin homology domains 1)
- SCGB1C2 (secretoglobin family 1C member 2)
- RGPD2 (RANBP2 like and GRIP domain containing 2)
- RGPD1 (RANBP2 like and GRIP domain containing 1)
- PGK1 (phosphoglycerate kinase 1)
- KCNIP4 (potassium voltage-gated channel interacting protein 4)
- PTGS2 (prostaglandin-endoperoxide synthase 2)
